Organism: Mus musculus
Source: Alliance of Genome Resources curated wild-type expression
Aspect: anatomical structure
Further genes annotated only to more specific terms: 3799

Genes expressed here (4):
- Ager (advanced glycosylation end product-specific receptor): (TS24, immunohistochemistry) PMID:19679874
- Hnf4a (hepatic nuclear factor 4, alpha): (TS15, immunohistochemistry) PMID:29023691
- Pdx1 (pancreatic and duodenal homeobox 1): (TS15, immunohistochemistry) PMID:29023691
- Sox17 (SRY (sex determining region Y)-box 17): (TS15, immunohistochemistry) PMID:29023691

Structure: gut gland
Identifier: EMAPA:18815
Parent terms: is a gland; part of gut
Child terms with annotated genes: foregut gland (1882); foregut-midgut junction gland (3158); parathyroid gland (523); Brunner's gland (2)
